GO term: box H/ACA sno(s)RNA 3'-end processing
Species: Saccharomyces cerevisiae S288C
Database: Gene Ontology annotations
Description: Any process involved in forming the mature 3' end of a box H/ACA RNA molecule.
Identifier: GO:0000495
Synonyms: box H/ACA RNA 3' end processing
Parent terms: is a sno(s)RNA 3'-end processing; is a box H/ACA sno(s)RNA processing
Aspect: biological process
Evidence codes: IBA biological aspect of ancestor; IMP mutant phenotype

Genes annotated directly (1):
- CBF5 (pseudouridine synthase CBF5): involved in, IMP PMID:15964797; IBA
